Organism: Mus musculus
Source: miEAA, miRPathDB GO Biological process mature

microRNAs (1):
mmu-miR-2861

microRNA set: histone H3 deacetylation
